nuclear type mitochondrial complex I deficiency 15
Rattus norvegicus, Alliance of Genome Resources disease annotations

A nuclear type mitochondrial complex I deficiency that has material basis in homozygous or compound heterozygous mutation in the NDUFAF4 gene on chromosome 6q16.1.

Identifier: DOID:0112077
Synonyms: MC1DN15; NDUFAF4-related condition
Parent terms: is a autosomal recessive disease; is a nuclear type mitochondrial complex I deficiency
Evidence codes: IEA electronic annotation

Associated genes (1):
- Ndufaf4 (NADH:ubiquinone oxidoreductase complex assembly factor 4): implicated via orthology, IEA based on NDUFAF4 (Hsa), NdufAF4 (Dme)
